GO term: lytic vacuole
Species: Drosophila melanogaster
Database: Gene Ontology annotations
Description: A vacuole that is maintained at an acidic pH and which contains degradative enzymes, including a wide variety of acid hydrolases.
Identifier: GO:0000323
Parent terms: is a vacuole
Child terms with annotated genes: lysosome (176); lytic vacuole membrane (84)
Aspect: cellular component
Evidence codes: IBA biological aspect of ancestor

Genes annotated directly (1):
- Uvrag (UV-resistance associated gene): is active in, IBA

Further genes annotated to more specific terms (176):
CG6508, Lamtor5, Recs1, Lrrk, Vha68-1, emp, CG5149, LManII, stac, Vps11, Ids, Sk2, CG6707, Trpml, CG32225, Epg5, Cln7, CG7997, Lamp1, MFS9, BORCS6, CG32280, Rab39, Hmt-1, Rab9,
CG14767, cer, CG13510, Vamp7, Svip, CG30196, spin, CG42566, CG4080, lt, Rab6, car, Vps13D, Vps16A, Syx1A, Nup44A, Vps33B, CtsL1, nopo, CG42565, CG15534, CG13442, CG42638, CG31661, CG17283,
Rab2, RNaseX25, tty, Iml1, CG12645, Npc1a, CG7523, CG8460, Blos2, Wwox, Wdr24, Rab7, CG32590, bchs, Ctns, Ppt1, N, LManV, Synj, CG14435, Syt7, cathD, Vha68-2, CG1265, ClC-b,
CG12194, Atg17, Snapin, CG10681, Idua, RagC-D, LManVI, CG3526, CG2493, Naglu, BORCS5, Tmem63, Ppt2, Atg8a, CG4025, Gba1b, VhaAC39-2, CG13511, LManIV, Hexo1, CG4250, CG31928, mv, cd, Rilpl,
CG1161, LManI, Tsp42Ej, CG15117, Nprl3, Vps16B, CG13784, sw, CG10104, Lamtor4, CG5863, CG15533, dor, CG5731, Syx16, LManIII, CG18278, BHD, Vps39, Bace, Vha68-3, Gal, CG4372, TER94, VhaAC39-1,
Arf1, RagA-B, Cln3, asrij, mrva, lqf, comm, Pld3, Rab18, path, acs, CG13516, CG5860, CG17134, BORCS7, CtsB, TBC1d7, CG31926, Wdr59, CG12012, Hgsnat, mio, beta-Man, zda, Rab30,
Sec13, CG10474, CG30273, dsb, HPS4, Ect3, Nprl2, Lamtor1, CREG, Pgcl, CG33128, psidin, pHCl-2, CG13559, wcy, betaGlu, Rab3-GAP, CG1827, Arl8, CG3376, Blos1, CG30269, CG14969, Sap-r, Rab32,
Sgsh
